Metastatic insulinoma
Homo sapiens, Enrichr library Rare Diseases GeneRIF ARCHS4 Predictions

Set type: genes associated with a disease
Resource: https://www.ncbi.nlm.nih.gov/gene/about-generif

Genes (200):
A1CF, ABCC8, AC255361.1, ACAP3, ACVR1C, ADCYAP1, AGAP1, AGAP3, AHCYL1, ANO5, APLP1, APP, ARFGEF3, ARHGAP35, ARHGEF10L, ARHGEF17, ARVCF, ATN1, ATP9A, BACE1, BCAR1, BEX1, BMP5, BTBD3, C14orf132,
CADPS, CAMSAP3, CASR, CBX6, CD99, CDC42BPB, CDH22, CDKN1C, CELF3, CFC1, CFC1B, CHGB, CLIP3, CNIH2, CNTN1, CNTN4, CPE, CRIP2, CRYBA2, CYSTM1, DAB2IP, DCHS1, DDR1, DEPP1, DYNLL2,
EDN3, ELAPOR1, ELL2, ENPP2, ENTPD3, EPB41L1, ERLN, ERO1B, FNDC3A, FXYD2, FXYD6-FXYD2, G6PC2, GAD2, GC, GCK, GCNT4, GDI1, GNA11, GNAS, GNB1, GPX3, HADH, HEPACAM2, HIP1R, HMGCLL1,
HS6ST1, HSD17B14, IDS, IGIP, INS, INS-IGF2, ISL1, KCNK16, KCNK3, KCNMA1, KCNMB2, KIF1A, LRP11, MAFA, MAFB, MAGEE1, MAN1A1, MAPK8IP1, MEGF8, MEIS2, MLXIPL, MOB1B, MXRA7, MYO1D, NAA20,
NEO1, NEURL1, NEUROD1, NFASC, NISCH, NKX2-2, NPTN, NPTX2, NYAP1, PAK3, PALS2, PAM, PAPSS2, PARM1, PCSK1, PCSK1N, PCSK2, PDX1, PEMT, PFKFB2, PGRMC2, PLCXD3, PLEKHA6, PLXND1, PPP1R1A,
PTEN, PTPRN, PTPRN2, QPCT, RAB3B, RAP1GAP, RAP1GAP2, RASGRF1, RFX6, RIMBP2, RIN2, RP11-385J1.3, RTN4, SAR1B, SCAMP5, SCARB2, SCG2, SCG3, SCG5, SCGB2A1, SCGN, SEC11C, SEZ6L2, SHC2, SHISAL2B,
SLC22A17, SLC2A13, SLC30A8, SLC38A4, SLC7A2, SLC7A8, SOWAHA, SPRYD3, SSR4, SSTR3, ST8SIA3, STMN3, STX1A, STXBP1, SUSD4, SYNGR4, SYT13, SYT14, SYT7, TAOK2, TM4SF4, TMED4, TMED6, TMEM176A, TMEM176B,
TMEM179, TMEM184B, TMEM37, TMEM59, TMEM63C, TP53I11, TPD52, TSPAN7, TSPYL1, TTR, TUSC3, UCN3, UNC13A, UNC5B, UNC5CL, UNC80, USH1C, VWA1, VWA5B2, WFS1, WNT4, WSCD2, ZDHHC2, ZKSCAN1, ZNF358
